Organism: Homo sapiens
Source: Human Phenotype Ontology gene annotations

Genes with this phenotype in their diseases (3):
- FASLG (Fas ligand): Autoimmune lymphoproliferative syndrome (ORPHA:3261, occasional)
- CASP10 (caspase 10): Autoimmune lymphoproliferative syndrome (ORPHA:3261, occasional)
- FAS (Fas cell surface death receptor): Autoimmune lymphoproliferative syndrome (ORPHA:3261, occasional)

Phenotype: Elevated circulating vitamin B12 concentration
Concentration of vitamin B12 in the blood circulation above the upper limit of normal.
Identifier: HP:6000016
Synonyms: Elevated plasma vitamin B12 level; Elevated serum cobalamin level; Elevated serum vitamin B12 level
Parent terms: is a Abnormal vitamin B12 concentration
